BIOCARTA_ARENRF2_PATHWAY
Mus musculus, MSigDB 2026.2.Mm, BioCarta pathways

Oxidative Stress Induced Gene Expression Via Nrf2. Reactive oxygen species (ROS) can damage biological macromolecules and are detrimental to cellular health. Electrophilic compounds, xenobiotics and antioxidants are sources of reactive oxygen species, creating oxidative stress that can harm cells. Enzymes are involved in the Phase II detoxification of xenobiotics to reduce cellular stress include glutathione transferases, quinone reductase, epoxide hydrolase, heme oxygenase, UDP-glucuronosyl transferases, and gamma-glutamylcysteine synthetase. Expression of these genes protects cells from oxidative damage and can prevent mutagenesis and cancer. Transcription of these enzymes is coordinately regulated through antioxidant response elements (AREs). Nrf2 (NF-E2-related factor 2) and Nrf1 are transcription factors that bind to AREs and activate these genes. Inactive Nrf2 is retained in the cytosol by association a complex with the cytoskeletal protein Keap1. Cytosolic Nrf2 is phosphorylated and translocates into the nucleus in response to protein kinase C activation and Map kinase pathways. In the nucleus, Nrf2 activate genes through AREs by interacting with transcription factors in the bZIP family, including CREB, ATF4 and fos or jun. Nrf2 activation of genes is opposed by small maf proteins, including MafG and MafK, maintaining a counterbalance to Nrf2 and balancing the oxidation level of the intracellular environment.

Members (19):
- Atf4 (activating transcription factor 4)
- Creb1 (cAMP responsive element binding protein 1)
- Cryz (crystallin, zeta)
- Fos (Fos proto-oncogene, AP-1 transcription factor subunit)
- Gsta2 (glutathione S-transferase, alpha 2 (Yc2))
- Hmox1 (heme oxygenase 1)
- Hmox2 (heme oxygenase 2)
- Jun (Jun proto-oncogene, AP-1 transcription factor subunit)
- Keap1 (kelch-like ECH-associated protein 1)
- Maff (Maf bZIP transcription factor F)
- Mafg (Maf bZIP transcription factor G)
- Mafk (Maf bZIP transcription factor K)
- Mapk1 (mitogen-activated protein kinase 1)
- Mapk14 (mitogen-activated protein kinase 14)
- Mapk8 (mitogen-activated protein kinase 8)
- Nfe2l2 (nuclear factor, erythroid derived 2, like 2)
- Por (cytochrome p450 oxidoreductase)
- Prkca (protein kinase C, alpha)
- Prkcb (protein kinase C, beta)
